# IRE1

Organism: Homo sapiens
Source: Harmonizome dataset Kinase Library Serine Threonine Kinome Atlas
Set type: kinase
Association: substrate-kinase associations from high-thorughput phosphoproteomics data
Measurement: protein phosphorylation by PSPA

endoplasmic reticulum to nucleus signaling 1. The protein encoded by this gene is the ER to nucleus signalling 1 protein, a human homologue of the yeast Ire1 gene product. This protein possesses intrinsic kinase activity and an endoribonuclease activity and it is important in altering gene expression as a response to endoplasmic reticulum-based stress signals. [provided by RefSeq, Jul 2008] (NCBI Entrez Gene Database, 2081)

Genes (100):
IL2RA, ARHGEF18, ARHGAP11A, WNK1, LBR, ORAI1, HEXIM1, MCM4, LIMA1, NCF1, NCF4, BIRC6, IRS1, IRS4, CDK13, PLK1, CPSF7, FBXW7, PER1, TACC1, MKI67, HASPIN, TRA2A, TRA2B, UNC13D,
DMAP1, RAB11FIP3, ARGLU1, TACSTD2, RNMT, PPM1H, SELL, SHROOM1, NSMCE4A, LDB1, ARVCF, PTGDR2, SHC1, AKAP5, PKP2, TOR4A, RBM12, RBBP6, SRSF4, SRSF7, SRSF1, SRSF3, SRSF2, SRC, HPSE,
KDM1A, RPS6KB2, PRM1, PRM2, SUPT16H, FHDC1, AHR, NOP2, SRRM2, ARHGAP21, PKD2, DRD2, PHF2, CHERP, ADRA2A, PGBD3, CYTH2, FXR2, AGAP3, SRSF10, ABCB1, CDCA2, ZCCHC17, DSP, GNA15,
LMNA, CASR, PPP1R12C, KCNK12, TCF3, FXYD1, TWIST1, TP53, C1orf35, DGKD, SPAG9, HMGB1, CDC25A, KCNH2, H2AX, HSPB8, INCENP, IFI16, DDX5, NIFK, SF1, NOP58, KCNJ12, PUM1, CHD1
